Disease: corpus callosum agenesis-abnormal genitalia syndrome
Species: Homo sapiens
Database: Rat Genome Database disease ontology annotations
Description: A syndrome characterized by agenesis of the corpus callosum, severe intellectual disability, seizures, and spasticity with males showing a severe phenotype and females showing a mild or non-affected phenotype that has material basis in mutation in ARX on chromosome Xp21.3.
Identifier: DOID:0112151
Synonyms: ACC-abnormal genitalia syndrome; ACC with abnormal genitalia; agenesis of corpus callosum with abnormal genitalia; corpus callosum agenesis with abnormal genitalia; microcephaly-corpus callosum agenesis-abnormal genitalia syndrome; Proud-Levine-Carpenter syndrome
Parent terms: is a X-linked monogenic disease; is a intellectual disability; is a syndrome; is a Urogenital Abnormalities; is a Agenesis of Corpus Callosum
Evidence codes: EXP inferred from experiment; IAGP association of genotype and phenotype

Genes annotated directly (2):
- ARX (aristaless related homeobox): EXP from CTD; IAGP from ClinVar; IAGP from OMIM; 3 more
- SMG6 (SMG6 nonsense mediated mRNA decay factor): IAGP from ClinVar PMID:25741868
